Relb (Relb proto-oncogene, NFKB subunit)
Mus musculus, TransmiR v3, literature

Repressed microRNAs (1):
- mmu-mir-193a: HEK-293T, Luciferase reporter assay; PMID 36863451
